Organism: Homo sapiens
Source: Harmonizome dataset Sanger Dependency Map Cancer Cell Line Proteomics
Set type: cell line
Association: gene-cell line associations by differential expression of genes across cell lines
Measurement: protein expression by mass spectrometry

Higher abundance (99):
RBMX2, THRAP3, DUSP23, PCDHB4, NUP43, LAMA5, ALOX15, KNOP1, UBTF, FBXO11, SRCAP, NUP98, NUP54, AP2A2, CBX8, CCDC71, AHCTF1, LMNB2, FKBP15, GNAI1, TTC22, SETX, MOXD1, SUMF2, PPP2R5E,
NUP107, GTF3C3, PRODH, WDR91, MTA3, ZBTB10, CXXC1, FIP1L1, U2SURP, ZNF326, SOD3, VARS2, SAP18, GATC, NCOA7, FBL, CDC42BPA, PPP1R9A, SPTLC2, MDC1, GTF3C1, IMP3, SLC4A2, RNF2, AQR,
GLS2, CPSF1, MIR513A1, WDHD1, LAMC1, ANKRD30B, SF3B6, BMS1, EHMT2, SLC8A1, IMP4, ADGRL2, UTRN, CNTN5, RANBP2, RANBP6, BRD1, RBM15, XYLT2, MRTO4, AATF, CPSF2, SLN, CPSF3, TPR,
EHMT1, UTP23, AGRN, ALAD, CSTF1, DPP4, KIF20B, COL18A1, MCU, NUP133, TLN2, NOC4L, CSTF3, SEH1L, EPHB4, NUP188, ACO1, MAP7D3, RRP9, CDCA7, NUP37, UTP3, ADAMTS12, NUP35

Lower abundance (99):
TERF2IP, ATF7IP, ATG3, MARCKS, ABCF1, RPS27, NDFIP1, FCRLA, DESI1, PTPRU, POFUT2, EIF3C, RHPN2, GPX4, NDE1, COPS2, HLA-F, PTK2B, SYPL1, CIROZ, CCDC106, PXK, PDCD2, NCBP1, PPP2CA,
C8orf33, FARS2, B3GALT6, OXCT1, ACE, CANT1, ARL1, NNT, SDC1, ATP2B4, NSUN2, EFNA1, C5orf22, EXOSC3, BLM, TIMM17A, PRDM10, DMAP1, SP100, EIF4G2, EXOC1, EPCAM, NOMO1, TIGAR, MAPK15,
BZW2, BIN1, HAT1, P4HTM, SNUPN, OARD1, PPP3CA, TNPO3, CDK6, TMEM126B, AKT1S1, DNAH9, RWDD4, C15orf40, BDH1, RNY3P9, PIP5K1C, EIF2S3, VCPIP1, TAP1, XIAP, MROH2B, COG3, ITGA1, OTUD6B,
LSM12, PPP2R5C, C12orf43, CMAS, THUMPD3, MCDR3, ACAT2, RPLP2, RPL32, LSM14B, FLOT1, TBCC, TXNDC9, CTSV, SMC1B, UBTD1, PAIP1, PPP6R2, QSOX1, TBCD, PAAF1, DIAPH1, TMLHE, RASAL2

Set: IGROV-1
Link: https://cellmodelpassports.sanger.ac.uk/passports/SIDM00151
